Organism: Rattus norvegicus
Source: Rat Genome Database disease ontology annotations
Evidence codes: ISO sequence orthology; ISS sequence or structural similarity

Genes annotated directly (1):
- Hps6 (HPS6, biogenesis of lysosomal organelles complex 2 subunit 3): ISO from OMIM; ISO from ClinVar PMID:12548288; ISS from MouseDO

Disease: Hermansky-Pudlak syndrome 6
A Hermansky-Pudlak syndrome that has material basis in homozygous or compound heterozygous mutation in the HPS6 gene on chromosome 10q24.
Identifier: DOID:0060544
Synonyms: HPS6; HPS6-RELATED CONDITION; HPS6-RELATED DISORDERS
Parent terms: is a Hermansky-Pudlak syndrome
